# ceramide transfer activity

Organism: Drosophila melanogaster
Source: Gene Ontology annotations
Aspect: molecular function
Evidence codes: IBA biological aspect of ancestor; IDA direct assay

Removes a ceramide from a membrane or a monolayer lipid particle, transports it through the aqueous phase while protected in a hydrophobic pocket, and brings it to an acceptor membrane or lipid particle.

Genes annotated directly (2):
- IPIP (Inositol phosphatase interacting protein): enables, IBA
- cert (ceramide transfer protein): enables, IDA PMID:17592126; IBA

Further genes annotated to more specific terms (2):
- CG30392 (uncharacterized protein)
- CG6299 (uncharacterized protein)

Identifier: GO:0120017
Synonyms: ceramide carrier activity
Parent terms: is a sphingolipid transfer activity
Child terms with annotated genes: ceramide 1-phosphate transfer activity (2)
